Prominent frontal sinuses
Homo sapiens, Human Phenotype Ontology gene annotations

Identifier: HP:0005478
Synonyms: Large frontal sinus
Parent terms: is a Abnormality of frontal sinus

Genes with this phenotype in their diseases (2):
- KCNJ2 (potassium inwardly rectifying channel subfamily J member 2): Andersen-Tawil syndrome (OMIM:170390)
- MPDU1 (mannose-P-dolichol utilization defect 1): MPDU1-CDG (ORPHA:79323, occasional)
